CRD-mediated mRNA stability complex
Xenopus tropicalis, Gene Ontology annotations

A protein complex that binds to, and promotes stabilization of, mRNA molecules containing the coding region instability determinant (CRD). In human, it may consist of IGF2BP1, HNRNPU, SYNCRIP/HNRNPQ, YBX1, and DHX9.

Identifier: GO:0070937
Synonyms: coding-region determinant of instability-mediated mRNA stability complex; coding-region instability determinant -mediated mRNA stability complex
Parent terms: is a intracellular protein-containing complex
Aspect: cellular component
Evidence codes: IBA biological aspect of ancestor

Genes annotated directly (2):
- csde1 (cold shock domain containing E1): part of, IBA
- syncrip (synaptotagmin binding cytoplasmic RNA interacting protein): part of, IBA
